microRNA set: Ei24
Species: Mus musculus
Database: miEAA, NPInter mature

microRNAs (10):
mmu-miR-6240 mmu-miR-136-3p mmu-miR-1906 mmu-miR-743b-3p mmu-miR-322-3p mmu-miR-294-3p mmu-miR-544-3p mmu-miR-484 mmu-miR-483-3p mmu-miR-1b-5p
